# v (vermilion)

Organism: Drosophila melanogaster
Source: TransmiR v3, ChIP-seq

Level 1: binding at a predicted promoter (25):
- dme-bantam
- dme-mir-12
- dme-mir-10404
- dme-mir-283
- dme-mir-10
- dme-mir-9373
- dme-mir-2282
- dme-mir-4965
- dme-mir-1013
- dme-mir-79
- dme-mir-4963
- dme-mir-2497
- dme-mir-9374
- dme-mir-4964
- dme-mir-4941
- dme-mir-304
- dme-mir-970
- dme-mir-4951
- dme-mir-306
- dme-mir-4957
- dme-mir-929
- dme-mir-9b
- dme-mir-9c
- dme-mir-4962
- dme-mir-2493
